Organism: Homo sapiens
Source: Human Protein Atlas

Genes (21):
- BRCA1 (BRCA1 DNA repair associated)
- BRCA2 (BRCA2 DNA repair associated)
- BRIP1 (BRCA1 interacting DNA helicase 1)
- ERCC4 (ERCC excision repair 4, endonuclease catalytic subunit)
- FANCA (FA complementation group A)
- FANCB (FA complementation group B)
- FANCC (FA complementation group C)
- FANCD2 (FA complementation group D2)
- FANCE (FA complementation group E)
- FANCF (FA complementation group F)
- FANCG (FA complementation group G)
- FANCI (FA complementation group I)
- FANCL (FA complementation group L)
- MAD2L2 (mitotic arrest deficient 2 like 2)
- PALB2 (partner and localizer of BRCA2)
- RAD51 (RAD51 recombinase)
- RAD51C (RAD51 paralog C)
- RFWD3 (ring finger and WD repeat domain 3)
- SLX4 (SLX4 structure-specific endonuclease subunit)
- UBE2T (ubiquitin conjugating enzyme E2 T)
- XRCC2 (X-ray repair cross complementing 2)

Gene class: Fanconi anemia
